# 16705683-table2

Organism: Homo sapiens
Source: Harmonizome dataset GeneSigDB Published Gene Signatures
Set type: PubMedID
Association: gene-PubMedID associations by PubMedID of publication reporting gene signature
Measurement: association by data aggregation

Genes (68):
- ABCC8 (ATP binding cassette subfamily C member 8)
- ACER3 (alkaline ceramidase 3)
- ADAM17 (ADAM metallopeptidase domain 17)
- AFP (alpha fetoprotein)
- AGPAT5 (1-acylglycerol-3-phosphate O-acyltransferase 5)
- ALG2 (ALG2 alpha-1,3/1,6-mannosyltransferase)
- B2M (beta-2-microglobulin)
- BCO1 (beta-carotene oxygenase 1)
- BZW1 (basic leucine zipper and W2 domains 1)
- CELA2A (chymotrypsin like elastase 2A)
- CHD3 (chromodomain helicase DNA binding protein 3)
- COG2 (component of oligomeric golgi complex 2)
- DAZL (deleted in azoospermia like)
- DDHD2 (DDHD domain containing 2)
- DDX25 (DEAD-box helicase 25)
- DEPDC7 (DEP domain containing 7)
- DNAJA1 (DnaJ heat shock protein family (Hsp40) member A1)
- DNAJB6 (DnaJ heat shock protein family (Hsp40) member B6)
- DNAJC3 (DnaJ heat shock protein family (Hsp40) member C3)
- DOCK7 (dedicator of cytokinesis 7)
- DRC4 (dynein regulatory complex subunit 4)
- DUOXA2 (dual oxidase maturation factor 2)
- EIF1B (eukaryotic translation initiation factor 1B)
- ERGIC2 (ERGIC and golgi 2)
- FIGLA (folliculogenesis specific bHLH transcription factor)
- FKBP6 (FKBP prolyl isomerase family member 6 (inactive))
- FTHL17 (ferritin heavy chain like 17)
- GNG12 (G protein subunit gamma 12)
- GPX5 (glutathione peroxidase 5)
- GTSF1 (gametocyte specific factor 1)
- HERC1 (HECT and RLD domain containing E3 ubiquitin protein ligase family member 1)
- IFI27L1 (interferon alpha inducible protein 27 like 1)
- IFT74 (intraflagellar transport 74)
- KIF3A (kinesin family member 3A)
- KIN (Kin17 DNA and RNA binding protein)
- MAP1LC3B (microtubule associated protein 1 light chain 3 beta)
- MLF1 (myeloid leukemia factor 1)
- MOGS (mannosyl-oligosaccharide glucosidase)
- MPC2 (mitochondrial pyruvate carrier 2)
- MYCBP (MYC binding protein)
- NEK6 (NIMA related kinase 6)
- NMT2 (N-myristoyltransferase 2)
- NOPCHAP1 (NOP protein chaperone 1)
- PCGF5 (polycomb group ring finger 5)
- PYGL (glycogen phosphorylase L)
- RB1CC1 (RB1 inducible coiled-coil 1)
- RBM4B (RNA binding motif protein 4B)
- REC114 (REC114 meiotic recombination protein)
- RNF114 (ring finger protein 114)
- ROPN1L (rhophilin associated tail protein 1 like)
- RRAGD (Ras related GTP binding D)
- SBNO1 (strawberry notch homolog 1)
- SELENOK (selenoprotein K)
- SERF1A (small EDRK-rich factor 1A)
- SIAH2 (siah E3 ubiquitin protein ligase 2)
- SNX2 (sorting nexin 2)
- STK31 (serine/threonine kinase 31)
- SYCP1 (synaptonemal complex protein 1)
- TAF7L (TATA-box binding protein associated factor 7 like)
- TDP2 (tyrosyl-DNA phosphodiesterase 2)
- TDRD7 (tudor domain containing 7)
- TEX14 (testis expressed 14, intercellular bridge forming factor)
- TMEM39B (transmembrane protein 39B)
- UBC (ubiquitin C)
- UBE2B (ubiquitin conjugating enzyme E2 B)
- UCHL1 (ubiquitin C-terminal hydrolase L1)
- ZCRB1 (zinc finger CCHC-type and RNA binding motif containing 1)
- ZNF318 (zinc finger protein 318)

Study: PMID:16705683
Link: http://genesigdb.org/genesigdb/signaturedetail.jsp?signatureId=16705683-table2
